GO term: negative regulation of mRNA 3'-end processing
Species: Homo sapiens
Database: Gene Ontology annotations
Description: Any process that stops, prevents, or reduces the frequency, rate or extent of mRNA 3'-end processing.
Identifier: GO:0031441
Synonyms: down regulation of mRNA 3'-end processing; down-regulation of mRNA 3'-end processing; downregulation of mRNA 3'-end processing
Parent terms: is a regulation of mRNA 3'-end processing; is a negative regulation of mRNA processing
Regulates: negatively regulates mRNA 3'-end processing
Aspect: biological process
Evidence codes: NAS non-traceable author statement

Genes annotated directly (1):
- BARD1 (BRCA1 associated RING domain 1): involved in, NAS PMID:15905410
